Organism: Homo sapiens
Source: miEAA, NPInter mature

microRNAs (1):
- hsa-miR-106a-3p

microRNA set: RP11-551L14.5
